Organism: Danio rerio
Source: FishEnrichr library WikiPathways 2018
Set type: genes taking part in a curated pathway

Genes (91):
- pip5k1ab (phosphatidylinositol-4-phosphate 5-kinase, type I, alpha, b)
- mrasa (muscle RAS oncogene homolog a)
- chrm4a (cholinergic receptor, muscarinic 4a)
- pik3cg (phosphatidylinositol-4,5-bisphosphate 3-kinase, catalytic subunit gamma)
- fgf10a (fibroblast growth factor 10a)
- myl1 (myosin, light chain 1, alkali; skeletal, fast)
- kras (KRas proto-oncogene, GTPase)
- pak1 (p21 protein (Cdc42/Rac)-activated kinase 1)
- fgd1 (FYVE, RhoGEF and PH domain containing 1)
- nckap1 (NCK-associated protein 1)
- pik3cb (phosphatidylinositol-4,5-bisphosphate 3-kinase, catalytic subunit beta)
- fgf14 (fibroblast growth factor 14)
- fgf12a (fibroblast growth factor 12a)
- vil1 (villin 1)
- vcla (vinculin a)
- myh10 (myosin, heavy chain 10, non-muscle)
- f2r (coagulation factor II thrombin receptor)
- fgf23 (fibroblast growth factor 23)
- rac2 (Rac family small GTPase 2)
- zgc:153713 (zgc:153713)
- fn1a (fibronectin 1a)
- pik3r1 (phosphoinositide-3-kinase, regulatory subunit 1 (alpha))
- limk1a (LIM domain kinase 1a)
- gna12a (G protein subunit alpha 12a)
- fgfr2 (fibroblast growth factor receptor 2)
- ptk2ab (protein tyrosine kinase 2ab)
- arhgef6 (Rac/Cdc42 guanine nucleotide exchange factor 6)
- msna (moesin a)
- braf (B-Raf proto-oncogene, serine/threonine kinase)
- arhgef4 (Rho guanine nucleotide exchange factor 4)
- bcar1 (BCAR1 scaffold protein, Cas family member)
- myl4 (myosin, light chain 4, alkali; atrial, embryonic)
- rras2 (RAS related 2)
- arhgef7a (Rho guanine nucleotide exchange factor 7a)
- pik3c2b (phosphatidylinositol-4-phosphate 3-kinase, catalytic subunit type 2 beta)
- nras (NRAS proto-oncogene, GTPase)
- csk (C-terminal Src kinase)
- cdc42l (cell division cycle 42, like)
- rhoab (ras homolog gene family, member Ab)
- wasb (WASP actin nucleation promoting factor b)
- map2k1 (mitogen-activated protein kinase kinase 1)
- mapk6 (mitogen-activated protein kinase 6)
- raf1b (Raf-1 proto-oncogene, serine/threonine kinase b)
- fgf17 (fibroblast growth factor 17)
- fgf5 (fibroblast growth factor 5)
- pip4k2aa (phosphatidylinositol-5-phosphate 4-kinase, type II, alpha a)
- mapk1 (mitogen-activated protein kinase 1)
- chrm1a (cholinergic receptor, muscarinic 1a)
- fgf16 (fibroblast growth factor 16)
- msnb (moesin b)
- actn1 (actinin, alpha 1)
- apc (APC regulator of WNT signaling pathway)
- ppp1r12a (protein phosphatase 1, regulatory subunit 12A)
- abi2a (abl interactor 2a)
- pik3r2 (phosphoinositide-3-kinase, regulatory subunit 2 (beta))
- fgfr1a (fibroblast growth factor receptor 1a)
- fgf7 (fibroblast growth factor 7)
- chrm2a (cholinergic receptor, muscarinic 2a)
- fgfr4 (fibroblast growth factor receptor 4)
- pik3c3 (phosphatidylinositol 3-kinase, catalytic subunit type 3)
- mapk4 (mitogen-activated protein kinase 4)
- pxnb (paxillin b)
- brk1 (BRICK1 subunit of SCAR/WAVE actin nucleating complex)
- gsna (gelsolin a)
- pip5k1ca (phosphatidylinositol-4-phosphate 5-kinase, type I, gamma a)
- rras (RAS related)
- itga1 (integrin subunit alpha 1)
- pik3r5 (phosphoinositide-3-kinase, regulatory subunit 5)
- pik3cd (phosphatidylinositol-4,5-bisphosphate 3-kinase, catalytic subunit delta)
- mos (MOS proto-oncogene, serine/threonine kinase)
- pip4k2ab (phosphatidylinositol-5-phosphate 4-kinase, type II, alpha b)
- cfl2 (cofilin 2 (muscle))
- pak4 (p21 protein (Cdc42/Rac)-activated kinase 4)
- pik3c2a (phosphatidylinositol-4-phosphate 3-kinase, catalytic subunit type 2 alpha)
- fgf3 (fibroblast growth factor 3)
- git1 (GIT ArfGAP 1)
- sos2 (son of sevenless homolog 2 (Drosophila))
- fgfr3 (fibroblast growth factor receptor 3)
- chrm5a (cholinergic receptor, muscarinic 5a)
- mylkb (myosin light chain kinase b)
- fgf8a (fibroblast growth factor 8a)
- egf (epidermal growth factor)
- cyfip2 (cytoplasmic FMR1 interacting protein 2)
- fgf4 (fibroblast growth factor 4)
- ssh1b (slingshot protein phosphatase 1b)
- chrm3a (cholinergic receptor, muscarinic 3a)
- f2 (coagulation factor II, thrombin)
- pik3r4 (phosphoinositide-3-kinase, regulatory subunit 4)
- mapk3 (mitogen-activated protein kinase 3)
- pip5k1bb (phosphatidylinositol-4-phosphate 5-kinase, type I, beta b)
- rock2a (rho-associated, coiled-coil containing protein kinase 2a)

Gene list: Regulation of Actin Cytoskeleton WP1380
